PCI-30
Homo sapiens, Enrichr library DepMap CRISPR GeneDependency CellLines 2023

Set type: genes whose CRISPR knockout reduces the fitness of a cancer cell line
Resource: https://depmap.org/

Genes (418):
AAAS, ABHD17A, ACTR1B, ADAT3, ADSS2, AIFM1, AKR1B15, AMY2A, ANAPC13, ANKRD23, ANKRD39, ANKRD65, API5, AQP7, ARF1, ARHGAP29, ARHGEF38, ARID2, ARID5A, ARL1, ARL2BP, ARPC2, ARPP19, ARTN, ASPM,
ASTL, ATG9A, ATMIN, ATP23, ATP5IF1, ATP5MC2, ATXN10, BAP1, BARD1, BCAP31, BET1, BLTP2, BNIP2, BOLA3, BRCA1, BRCA2, BRMS1, C1D, C1orf122, C1orf52, C9orf78, CAD, CAMLG, CAND1, CCDC12,
CCDC137, CCDC43, CCDC9, CD177, CD276, CDIN1, CDS2, CEACAM6, CEMIP2, CEP295, CEP44, CEP55, CEP85, CEP97, CERS2, CHD8, CHMP1A, CHTF18, CHTF8, CIRSR, CITED4, CMC1, CNGA3, CNNM4, CNTNAP3B,
COA5, COASY, COG2, COG4, COG6, COG7, COX19, CPAP, CRACDL, CSF3, CTDNEP1, CUL4B, CWC25, CXADR, CYFIP1, DAP, DAXX, DCTN1, DDN, DDX17, DDX19A, DEFB115, DEFB129, DERL2, DGCR6L,
DHODH, DHX35, DLST, DMRTC2, DPH1, DPH2, DPY19L2, DROSHA, DSCC1, DUXA, E2F3, EEF1A1, EGLN1, EIF1AY, EIF5AL1, ELMO2, EMC1, EMC4, ENPP7, EPC1, ESCO2, EXT1, EXTL2, EXTL3, FAF2,
FAHD2B, FAM168A, FAM178B, FAM50A, FCGR1A, FERMT2, FGFR1, FOSL1, FOXM1, FRG1, FUBP1, G6PD, GATAD2A, GCN1, GCSH, GGT1, GGTLC1, GLRX3, GLRX5, GLS, GMNN, GOLT1B, GOSR1, GOT2, GPAT2,
GPATCH1, GPI, GSK3B, H1-2, H2AC7, H2BC17, H2BC26, HAPSTR1, HEATR3, HEXIM1, HIF1AN, HIKESHI, HNRNPA1, HNRNPA1L2, HNRNPF, HSD17B12, HSF1, HSPA13, HUS1, ICE2, IDH3A, IDI1, IFITM2, IL36B, INPP4A,
INTS4, IPO5, IPPK, IST1, ITGAV, ITGB5, ITPRIPL1, JTB, JUN, KCTD10, KDM1A, KDM8, KIAA1143, KIF14, KLF16, KRT8, KRTAP10-9, KRTAP17-1, KRTAP19-6, KRTAP21-1, KRTAP4-9, KRTAP5-1, KRTAP5-3, LARP1, LCE1F,
LCE2C, LCE3A, LEMD2, LENEP, LENG1, LENG8, LIAS, LIG1, LRRC3C, LUC7L2, MAEA, MAL, MALL, MECR, MED10, MED7, METTL15, MGAT4A, MIX23, MMGT1, MPHOSPH6, MRE11, MRPL20, MRPL3, MT1F,
MYBL2, NAMPT, NASP, NCKAP1, NCOA4, NDE1, NDUFB4, NDUFB6, NFYA, NGFR, NIPBL, NKAPD1, NPM1, NSMCE1, NSMCE2, NSMCE4A, NSRP1, NSUN4, NUP188, NUP35, NUP58, ORC3, PALB2, PDCL3, PFAS,
PFDN4, PGAP6, PGP, PI4KB, PIGY, PKN2, PLEKHM1, PNISR, PNKP, POC1A, POLE3, POLR1D, POLR1G, POLR3D, PPP1CC, PPP6C, PRCC, PRDM10, PRKRIP1, PTBP1, PTK2, PTMS, PTP4A1, PTTG1, PYM1,
RAB1A, RAB6A, RALBP1, RCN2, RCOR1, RELA, REV1, REV3L, RFK, RHBDF1, RHOA, RIF1, RNASEK, RNF168, RNF40, RPL13A, RPL15, RPL21, RPL23A, RPL35A, RPL36A, RPL6, RPL7L1, RPP25L, RPRD1B,
RPS10, RPS2, RPSA, RRN3, RRP36, RSAD1, RTRAF, RTTN, S100A14, SCAF1, SEC23IP, SEMA4C, SEPHS2, SFTA2, SHLD2, SLC25A26, SLC25A33, SLC25A5, SLC38A2, SLC3A2, SLC4A7, SLC7A1, SLC7A5, SLF1, SLX9,
SMG1, SMIM3, SNRNP48, SNRPA, SNRPD3, SOS1, SOWAHC, SPCS1, SPMAP1, SPRR1B, SPTSSA, SSX5, STARD7, STK11, SUB1, SVBP, TACC3, TADA2A, TADA3, TAF1D, TAF6L, TAPT1, TAX1BP3, TBC1D31, TBKBP1,
TEAD1, TEDC1, TEDC2, TEKT4, TFG, THAP12, THAP5, TIAL1, TIGD1, TIMM50, TIMM8A, TKT, TMEM11, TMEM127, TPRKB, TRAPPC12, TRAPPC13, TRAPPC2L, TRIM61, TRIP12, TRMT10C, TSGA10, TTLL5, TUBB2B, TUBD1,
TUBE1, TUBG2, TXNDC9, TXNRD1, UBE2G2, UBE2S, UBE2V1, UBE3D, UBIAD1, UBR5, UCHL5, UGP2, UMPS, UNC50, UQCR11, USP1, USP18, UTP14A, UXS1, VPS4A, VPS52, VPS54, VTA1, VWA3B, WDR36,
WDR70, WWTR1, XKR8, XRCC1, XYLT2, YEATS2, YTHDF2, YWHAZ, ZAP70, ZC3H3, ZEB1, ZFP36L1, ZNF124, ZNF143, ZNF236, ZNF468, ZNF593, ZRANB2
